Organism: Homo sapiens
Source: Alliance of Genome Resources disease annotations
Evidence codes: IAGP association of genotype and phenotype

Associated genes (1):
- ADAM22 (ADAM metallopeptidase domain 22): implicated, IAGP

Disease: developmental and epileptic encephalopathy 61
A developmental and epileptic encephalopathy that has material basis in homozygous or compound heterozygous mutation in the ADAM22 gene on chromosome 7q21.
Identifier: DOID:0080434
Synonyms: ADAM22-RELATED CONDITION; DEE61; early infantile epileptic encephalopathy 61; EIEE61
Parent terms: is a early infantile epileptic encephalopathy; is a autosomal recessive disease; is a developmental and epileptic encephalopathy
